Organism: Homo sapiens
Source: Harmonizome dataset TargetScan Predicted Nonconserved microRNA Targets
Set type: microRNA
Association: target gene-microRNA associations predicted using nonconserved miRNA seed sequences
Measurement: association by computational motif search

Genes (714):
CCDC112, LPAR6, DAAM1, FAM169A, TRDMT1, MOSPD2, AGA, OLAH, TMEM14EP, ELP4, ZNF345, VIL1, SPTSSB, GHR, DOK6, SKIC3, SNX18, KRTAP7-1, TMEM260, GCLM, FCAR, YBEY, EYA4, TPRX1, GLRX,
CLIC6, MICOS10-NBL1, OTUD4, LRRC34, TAP2, HSD3B2, SLC2A13, HSD3B1, SAMD13, DLGAP5, NCBP2, DNAJC19, HSPH1, NBL1, VPS26A, MAN1A2, SUGT1, PPP1R1A, PLPP5, BEST2, RGS20, YWHAQ, PRR4, RINT1, ZNF704,
CADPS, LIN54, SIRT1, OTOGL, BSCL2, ZNF280D, CSTA, GHSR, PRR15L, HEBP1, C5AR2, PKHD1, GLTP, AMZ1, DSEL, ENTPD7, RGS10, CDSN, PBLD, STX16, KRTAP3-3, TKTL1, CX3CR1, COX11, CAND1,
LMBRD2, HCCS, CDK17, FREM2, DCP1B, MGAT4A, DGKB, EBAG9, RPL7A, GNB1, MRPS6, ZNF774, CYB5R4, MITF, ITGAE, COA7, IARS1, C10orf71, PFDN4, PCNX4, CCDC60, SALL3, PPIL6, CD59, SPRR1A,
EML4, FN3KRP, PMF1, CYP2B6, DMD, ELAVL4, ITPKB, DIPK1A, CDC16, TRAF5, PLEKHG7, NFE2, ARID3A, CNDP1, TXNDC5, SNRPB2, FBXW2, SRP19, NSDHL, PPP4C, FN1, GATB, IL2RG, SEC22B, BAZ2B,
KBTBD8, PCDHGA7, BATF3, KLHL17, HNMT, SELL, CARMIL1, TRIM4, TRNAU1AP, SLCO2B1, MED8, GCM1, SYN3, TAF6, CBLN3, MAP2, SLC25A16, HDAC9, SCUBE1, FAM3C, ERC2, SLC22A15, OXGR1, SMARCD1, ZNF169,
TTPAL, FCRL1, SKA2, VSIG1, GSTM4, LPXN, ALPK3, ZMAT1, TINAG, NME1, AHNAK, TMEM268, TBX3, FAM13B, MEIG1, SSR3, SRPK1, CD4, AP3M1, NEUROD4, GALNT6, GYPA, TRIM58, C9, SYNGR1,
ZNF236, BMP7, CDC14A, ZNF440, ZNF507, ITCH, SSMEM1, ITGA6, TBC1D28, PLCH1, SRD5A2, TMC2, CDC42SE2, TTC22, NOD2, NUDT12, SMIM19, CLDN8, PHF21B, BTLA, ZNF22-AS1, PAQR9, RBBP8, KCNC1, N4BP2L2,
LIMA1, TOLLIP, ACSM1, TAS2R5, PFKFB2, PHTF2, MAGOHB, CPOX, ZSCAN26, PDE4C, ZNF552, ZNF785, DAG1, TENT5B, TRA2B, NUSAP1, HMGXB4, LY9, ANGPTL7, SEC14L1, RND2, TSLIG2, ASAP3, ANXA13, VTA1,
SYPL2, BLOC1S4, DIP2A, NLRC3, CD101, SMIM43, ZNF532, MED31, FOXL2, PTER, NLRX1, ZNF562, KBTBD4, SCAMP4, HS6ST2, GSG1, IKZF3, C5orf63, COX10, CXCL9, RMP64, APLF, FIBIN, KNCN, TTLL7,
ZBTB41, AKIRIN1, SLC25A46, AQP2, PHF14, PPT1, DEPDC5, SMAD1, CCNT2, MYH10, ABCB11, PRKDC, FBXO47, LTBP1, CFLAR, ABCA12, TMED2, GARIN1B, PHLDA3, ECM1, STPG1, GIMAP6, B3GNT5, PTPRH, OR9Q1,
ARHGAP11A, CPEB3, SPATA18, MIDN, TPM3, RAPGEF6, LILRA6, FUBP1, MTERF4, KRTAP2-1, NR2F2, SON, TMUB2, DUSP9, TRIM14, RNF8, RAD51, SINHCAF, SUSD5, STC1, ARHGEF25, MEIS3, IL26, SEMA6D, LY75-CD302,
SCIN, PDSS2, CA10, FOXL2NB, STK24, SSR4, VWA5A, TSPYL4, PLPBP, SORCS2, CLPB, CDK3, CLPX, CD302, CDC25C, ZRANB1, CXCL12, AADAC, SLF2, RPS6KC1, WASF2, ACO1, NAF1, SLC32A1, ASAP1,
PEDS1, S1PR1, TMEM121B, SLC11A2, DRD4, RORC, GCOM1, TMEM38A, TM9SF4, DISC1, FLVCR2, TBC1D2B, GATA3, SLC44A3, CASP2, FAAH2, MYB, KCNQ3, TM2D2, MED17, MAGEE2, STAT2, VMA22, TRAPPC6B, PIM1,
LCORL, KNL1, CAPN9, ANGPTL1, EPB41L5, PPM1N, RCHY1, UACA, MRPL17, CAMTA1, RAB3D, MOXD1, PRPS1, CHST15, CYP2J2, TRIM13, FNDC3B, MLH3, MAP4K5, DNER, CSTF3, MSANTD4, CACNA1G, SPMIP4, SLC1A4,
ZC3H12C, RAD21, ZNF501, RBM22, ADA, GALK2, EFEMP1, DHX16, SCFD1, ARFIP1, KCNJ8, FGD6, MUCL3, HOXB5, SEPTIN6, RBP5, ITGAM, TNIP3, CIBAR2, XPO7, CIPC, OR12D3, LURAP1L, TCHHL1, OTUD6A,
ST3GAL2, RGS7, PPP1R8, PARP9, PGRMC2, RPAIN, EDEM3, TRIP11, BAALC, ZNF384, PTBP1, BPNT1, INTS14, MYC, COL22A1, SLC7A6, GLRB, PAN2, BAG2, INSM2, UGP2, ARGLU1, RTN4IP1, PCLO, ARMC8,
CLRN1, ARRB2, GCC1, NTRK2, DENND4B, ZCCHC17, SOAT2, HTR3E, ZBTB21, ADI1, TMEM200A, SLC26A8, ZFP3, TENT4B, IRF6, OSBP, TMPRSS3, CWC27, STAU2, IGFBP4, ANGPTL2, CORO2B, VPS26C, RTL9, RIC8B,
UBE2G2, SNTN, SLC39A11, ZNF451, HEPH, EWSR1, BCAS3, RMI1, SAXO6, PHYHIPL, AMOTL1, HAND1, CALD1, RUSC1, KRT37, SERPINB4, LRRC27, CACUL1, ERG, ZNF485, SNTB2, NEFL, MKX, RBBP7, USP39,
NDFIP2, BTN3A1, JMJD6, ZKSCAN8, MANEA, TNFRSF10C, SLC6A2, PPP1R12A, DCC, WDR26, MICU3, ANXA4, MYCN, STK32B, AP3S1, CSTB, UTP25, KASH5, ALPK1, LRRK2, C2orf42, CLEC6A, STIM1, SRP72, PDCD1LG2,
KATNBL1, HNRNPA3, VDAC1, ALG6, NPY2R, IFT56, HPS3, PCMTD2, C2CD4B, MECOM, SLC13A5, KLHL7, KIF21A, ZNF627, POLD3, SH2B3, SLC6A15, SERINC3, THOC3, TNFRSF21, SAMD12, PBRM1, SPG21, GSTM5, SPR,
HIRIP3, BMP8A, SUSD4, MCPH1, TOX4, TM4SF4, SEMA6A, MACC1, SDAD1, KCNE4, ARHGEF11, ALS2, AQP8, CSNK1G2, LONRF1, FOXP1, PWWP2A, IFIT5, GPRIN3, FGA, PGCKA1, METTL25B, CEP290, ZBTB12, RUFY2,
ZYG11A, ZIC4, TAT, NIPAL4, ADORA3, CSH2, NAV1, TTI2, DPPA4, MCC, BMPR1A, NGRN, ARRDC4, TUSC2, POLQ, TPM4, GPATCH4, ARRDC3, CDC20B, CMC2, GANC, DUSP10, UBR5, LYZL1, LYZL2,
RIBC1, INTS6, MAP3K21, JADE1, MMP16, ABCC5, UNC45B, CRYZL1, SRCIN1, PLEKHB2, ADAM32, UTP14C, GPR39, FLRT3, MOG, PUM2, TENT4A, LHX9, PCSK5, APEX1, C11orf87, ZNF519, SCAMP2, SERPINB5, GABRA3,
CHCHD4, CCT4, VGLL3, DLX6, NKAP, RMI2, BCL11B, PLD1, CAMKK2, PDZRN4, TPD52L3, CNGA3, ZNF80, COL9A1, ADH1A, CTTNBP2, ZNF687, ADH1C, PFN2, GUCY2C, ITIH5, GFPT1, CCDC184, CHCHD1, SMIM3,
ELK4, SRP54, BCAT1, CLIP3, SUN1, KRT4, ICA1L, IFT57, LRRC41, ENPEP, CTF1, TFAP2C, ADRB2, SEC23A, RALGPS2, FAM177A1, GLUD1, SPTLC1, TNRC6A, THEM4, SLCO1C1, ZNF677, PDE6A, CSF2RB, GALC,
GRM1, ZNF25, KLHL4, GSTCD, ERP27, NHEJ1, IVNS1ABP, CCDC88A, ZSCAN2, MDM4, MIP, TMPRSS2, ZC3H11A, SDCBP, FAM13C, VMP1, BNIPL, USH2A, NR4A3, RBP3, XPO1, ZNF488, FBLN5, CD1A, NUGGC,
PAN3, FKBP8, ABCC4, CAB39L, ZNF326, CLTA, FGF12, CAPZA1, HCN3, CCDC140, PRSS16, TBX18, PREX1, CERS6, DCDC1, IL6, XRRA1, C14orf39, RMND5A, CAPRIN2, MTMR10, CNTN3, CNTN1, CDKL2, LIMD1,
MAP3K3, RPP30, CDC6, KIAA1217, BSG, DIPK2B, B3GNT7, LEKR1, CHRNA4, CLIP1, ICOSLG, EIF4G2, FBXO21, DVL3

Gene set: hsa-miR-1252
microRNA 1252. microRNAs (miRNAs) are short (20-24 nt) non-coding RNAs that are involved in post-transcriptional regulation of gene expression in multicellular organisms by affecting both the stability and translation of mRNAs. miRNAs are transcribed by RNA polymerase II as part of capped and polyadenylated primary transcripts (pri-miRNAs) that can be either protein-coding or non-coding. The primary transcript is cleaved by the Drosha ribonuclease III enzyme to produce an approximately 70-nt stem-loop precursor miRNA (pre-miRNA), which is further cleaved by the cytoplasmic Dicer ribonuclease to generate the mature miRNA and antisense miRNA star (miRNA*) products. The mature miRNA is incorporated into a RNA-induced silencing complex (RISC), which recognizes target mRNAs through imperfect base pairing with the miRNA and most commonly results in translational inhibition or destabilization of the target mRNA. The RefSeq represents the predicted microRNA stem-loop. [provided by RefSeq, Sep 2009] (NCBI Entrez Gene Database, 100302136)
Link: http://www.targetscan.org/cgi-bin/targetscan/vert_70/targetscan.cgi?mirg=hsa-miR-1252
